GO term: interleukin-28 receptor binding
Species: Mus musculus
Database: Gene Ontology annotations
Description: Binding to an interleukin-28 receptor.
Identifier: GO:0032003
Parent terms: is a cytokine receptor binding
Aspect: molecular function
Evidence codes: ISO sequence orthology

Genes annotated directly (2):
- Ifnl3 (interferon lambda 3): enables, ISO
- Ifnl2 (interferon lambda 2): enables, ISO
